establishment of protein localization to membrane
Homo sapiens, Harmonizome dataset GO Biological Process Annotations 2015

The directed movement of a protein to a specific location in a membrane. (Gene Ontology, GO_0090150)

Link: http://amigo.geneontology.org/amigo/term/GO:0090150
Set type: biological process

Genes (236):
CHMP4A, PACS2, MICALL1, BSG, RPS7, RPL21, RPLP2, PEX26, RPL34, S100A10, TSPAN14, FLOT1, RPS12, RPL10A, RPS25, RPS27A, REEP1, WNT4, RPS5, PKP2, RPS21, JUP, TSPAN33, MYL12A, RPL27,
RAB31, KRT18, CLIP1, RPL30, RPN2, SEC62, RPS2, RPS15, PIP5K1A, TAOK2, RPL3, HSP90AA1, VAMP7, SAMM50, INPP5K, RPS23, RPL13A, TSC2, NPC1, RPL8, RPS27, SRP14, RPL23A, SPCS2, SEC11C,
RPL6, CDH1, RAB3GAP2, RPS28, EHD3, GOLGA7, ANK2, NSF, PACSIN1, TESC, PKP3, PRKCI, SPTBN4, SSR2, RPS13, RPSA, RPL15, RPS16, TOMM22, PARD3, COX18, RPS20, VAMP5, DDOST, BBS2,
ATP1B1, RAB34, RPS15A, ADORA1, F11R, RPL35, ANK1, RABGEF1, RTP4, RPS9, ANXA2, SRPRA, HSPA4, RPS11, RPN1, CHMP4B, RPL27A, SEC63, RPL36, NCF1, TRAM1, RTP2, RPL23, RPL5, OPTN,
PACS1, SYNE3, BLZF1, RPS8, SRP54, MACF1, REEP2, RPS3A, RPL4, SEC11A, TIMM10, PEX19, RPS19, TIMM22, RAB3GAP1, AMN, SRP68, PEX3, RAB11B, BRAF, CHM, RPL29, EGFR, ARL6, RPL10,
ANK3, PTCH1, RPLP0, RPS6, TMED2, RPL22, RPS14, SRP72, GRIN3B, RPL3L, MYO1C, RPL18, ATG4C, RPL38, RTP1, RPS29, GOLGA4, RPL28, CD24, SRPRB, RPL7, RAB8B, RAB3IP, RPS10, ATG3,
BID, BAG6, RPL9, SRP9, RPL39, RPL11, RAB13, GCC2, RPL26, OXA1L, RFTN1, RPS4X, RAB10, NKD2, RPL35A, GAS6, SEC61A1, SSR4, BAX, RPL24, OGA, SEC61B, PALM, UBL4A, GET1,
SPCS1, RPLP1, KIF13A, SPTBN1, RTP3, ARL6IP1, VAMP3, VAMP2, ICMT, RPS4Y1, RAB26, RPL13, RPL14, TSPAN15, RPL12, TSPAN5, RPL32, GET4, PEX16, RPS24, RPL37, RPL7A, VAMP4, FLOT2, PALS1,
MOAP1, SRP19, RPL31, RPL37A, SSR3, SYS1, UBA52, RPL36A, ATG4B, RPS17, BBS1, GET3, MYADM, SEC61G, RAB11A, SDCBP, RPL26L1, SSR1, GOLPH3, PRKG2, LAMA5, RPS18, PDZK1, NDUFA13, RPL19,
PEX5, ATG4A, TIMM9, CAV3, ARFRP1, RPS3, ATG4D, SPCS3, RPL41, RPL18A, CACNB1
